Organism: Homo sapiens
Source: Enrichr library GWAS Catalog 2025
Set type: genes mapped to variants associated with a trait
Resource: https://www.ebi.ac.uk/gwas

Genes (12):
CHST12, DGKB, EIF3B, FAM193A, MAD1L1, MED21, MRM2, NUDT1, PKNOX2, RNF4, SNX8, TM7SF3

Gene list: DIMENSIONAL PSYCHOPATHOLOGY (SOCIAL)
